# ChIP_POU5F1_18555785

Organism: Homo sapiens
Source: Harmonizome dataset ESCAPE Omics Signatures of Genes and Proteins for Stem Cells
Set type: PubMedID
Association: gene-PubMedID associations by PubMedID of publication reporting gene signature
Measurement: association by data aggregation

Genes (535):
RPL36, RAB5IF, ACTR2, PURA, TRUB1, SARS1, PROK2, SLC25A1, KHSRP, JRK, FAM149B1, NAXE, MRPL21, OR2B11, MRPL13, AARS1, SRRM4, ZFP42, SEMA4B, ANXA11, FOXO3, SMARCD1, PRKCQ, SMG1, KPNB1,
CNOT8, BCS1L, UPP1, CDX1, CCNC, CEP78, ARHGAP12, RFX1, TSEN54, SLC35F2, SPPL2B, OSER1, TLN1, GCLM, NKIRAS2, COPE, UBE2T, PHAF1, RAB8A, METTL5, TOX4, ZNF704, FBXO15, GABARAPL2, FUBP3,
SLC30A6, JUNB, POLDIP3, UBA5, RPS6KA1, TUBD1, SUPT16H, FBXL19, ZNF142, PEX13, TPGS2, ACTR3, CALM1, UBC, GADD45G, HAGH, TAB1, ADNP, MEGF9, ATXN2L, CLASP1, TIMM9, FBXO8, HINFP, GPC2,
CEP120, LIMK1, MTF2, MAN1B1, CAMKMT, GGA3, NIBAN3, RPL8, MRPS27, CENPU, UTP14C, CPT1C, EIF4A2, LOC101929327, FA2H, GSS, RAB7A, ZNF175, NANOG, EXOSC5, FGF4, MAPKBP1, ITGB3BP, LRRTM3, TSC1,
MRPL45, MOB4, CHD9, STAT1, POP7, RAD51AP1, MTX2, AMT, RPLP0, LSM14A, FZD8, OTUD7B, B3GALT4, SSRP1, DHX38, SCD, TSEN34, MAP3K11, LRP6, CXXC4, KCNB1, PUM3, ETNK2, SYNGR1, CDK12,
COMMD5, WDR4, KIN, MAP2K5, RPL3, COMMD2, NSL1, TMEM107, NDUFA7, RNFT2, RPRD2, MAPK9, SNX5, MATCAP1, POMP, LIPH, LIPE, MED23, SFRP2, SMCR8, KIF5A, RPS28, TMCO1, EXOSC8, TNPO3,
HS3ST2, UTP3, SCAP, PRUNE1, RAD23B, RPS6KB1, ZFP41, PYCR2, WDR45B, HNRNPU, CLTC, CCDC171, ZMIZ2, MPHOSPH6, MLLT6, HDAC3, SRP9, MORC3, WIPI1, PKNOX1, PREPL, CEP85, SLC25A39, FMC1, PRADC1,
ALKBH5, TLE4, PEX11B, PHF7, ANAPC7, BOLA2, MLST8, NRARP, CUL3, PPHLN1, BCKDHA, CREB3, RIOK2, PTOV1, AGO1, NSD1, BANF1, DNMT1, DIAPH1, HMCN1, SURF6, LSM10, TRIP12, MRM2, HHIP,
PHAX, TSSK3, AKAP19, ZC3H8, ALG5, ACAD11, C20orf96, FXR2, RIF1, ATAD2, ZFP64, MRPL49, HSP90AA1, RBPJ, INTS5, NVL, YLPM1, TPST2, HORMAD2, MXD4, FRA10AC1, SMG8, CETN3, ELL, AAAS,
IPO13, VAMP4, ACTN2, UBXN6, SLC1A5, ASPSCR1, PRDX2, FAM219A, GET1, MFSD11, PSMC2, DCP1A, ARID1A, WRAP53, COPS7B, FZD10, EBI3, ZNF263, TMEM39A, MKRN1, DNAI1, IRF9, SRSF2, DDX55, GSTCD,
GCN1, PLA2G15, MRPS18B, ARL6IP6, SUGCT, CNOT10, TMEM253, NBR1, NDUFAF1, LDLR, GTF3C6, ADAT2, PEX3, PPM1A, KCNT2, DNAJC11, BAP1, TSSK6, TFB2M, POLM, GATB, IPO7, CRLS1, EIF5, KATNBL1,
ABCG1, CDIP1, ARHGDIA, SEC23IP, BARD1, DHX40, KDM3A, ARMC6, GCNT2, PPIL3, SUN1, RECQL5, LY86, WIPI2, ST3GAL4, SEC22B, RPS16, ARIH1, PPP1R10, ANKRD26, SAP30BP, HDAC9, PRR15L, OGA, HNRNPC,
TPM3, DTD1, SHROOM3, ALDH7A1, COQ3, PXK, B4GALT3, SLC33A2, CASZ1, TSNAX, WDR36, EDRF1, CD164, ATPAF2, RPL9, DYNC1I2, DTL, CLSTN2, FAU, LMNB1, CTNNB1, ZNF335, PAICS, SLX1B, GPX1,
MAPK1, MKRN3, RITA1, CACNG2, SPAST, ZKSCAN2, DHRS7, CHCHD2, EXOC2, ERCC2, INTS10, FASTKD4, LZIC, STAG3, MRPS31, KDM7A, INTS12, BAZ1B, PHF8, MTSS1, KLHL5, SNTB2, NOTCH1, MOAP1, COPS4,
CCNT2, ZFYVE1, EPHB4, PLS1, FAM229B, COX20, VAMP1, ATF7IP, BANP, ESRRA, POLR2D, MTBP, RRAS, TUT1, TOP3B, FBXO36, ETV1, NUP133, SNRNP70, XRN1, ASF1A, ZNF91, EHD3, PSMD9, MYCN,
NDUFB3, ISG20L2, YKT6, H2AC12, ID2, AP1G1, MRPL58, GID4, HSF4, TEX2, KRAS, CYFIP1, HARS2, PIPOX, CCDC88A, ATP1A1, SPRING1, TRAP1, PAN2, ELOA, ZFPL1, IDUA, JAG2, PPM1H, VTI1A,
HARS1, UBAC2, YWHAG, ATP5MC2, WASHC4, EIF1AD, ZNF428, CELSR3, ZBTB40, CCT6A, ICAM1, USF1, SLC39A14, KDM2B, ALKBH3, BRCA1, MBOAT7, U2SURP, RBM17, CHMP7, GDE1, DPYSL2, FBXO22, METRNL, SELENOK,
PSMG1, PPP1R11, MRPL3, CSTF2T, ATP5F1D, TEFM, GCC1, EEF1B2, FERRY3, MSL1, STX16, POLR2A, TRIB1, TXNL4B, COG2, RPTOR, RFC1, YIF1A, STK35, MRPS21, PPP1R7, FMNL3, PRKRIP1, YPEL5, TMBIM4,
GABPA, RPLP2, DPY19L4, NUDT9, LMBRD1, ADGRV1, POLD1, ZBTB44, AMMECR1L, FCHSD2, KBTBD4, HNRNPUL1, RELL2, MATR3, LONP1, CDC42BPB, GINS2, SLC39A13, TGFBR3, BRME1, CR2, COPB1, SFPQ, DNAJC15, G2E3,
MAU2, MGME1, SMG7, PRPF40A, MAP2K7, SNAPC5, NAPG, MSH2, CNST, CWC27, CD109, CDCA5, RAD50, BLCAP, NEUROG1, TRA2B, PATL1, TOP3A, RPL5, TMEM245, ITPR3, STMN2, PDCD2, RCBTB1, PCNX3,
MANEAL, NFAT5, TOR1B, TIMM44, FOXH1, TMA16, IGHMBP2, ATG101, DDIT3, DLL4, RBM4B, CITED2, H2BC12, MYCBP, ATP5F1C, HSD17B11, DNER, AJUBA, HDAC2, STK38, PLEKHG4, RAD54L, AURKA, PDE8A, EIF2B1,
DDX54, PPP2CB, APTX, CAMTA1, NID2, ACOT8, CORO1B, PPP1CB, NDUFS1, ZNF207

Study: PMID:18555785
